Organism: Homo sapiens
Source: miEAA, GO Annotations indirect mature

microRNAs (244):
hsa-miR-2392, hsa-miR-6832-3p, hsa-miR-3920, hsa-miR-1343-3p, hsa-miR-6736-3p, hsa-miR-182-3p, hsa-miR-6086, hsa-miR-6783-3p, hsa-miR-4695-3p, hsa-miR-4795-3p, hsa-miR-142-5p, hsa-miR-3616-5p, hsa-miR-4705, hsa-miR-16-2-3p, hsa-miR-6792-5p, hsa-miR-5006-3p, hsa-miR-1247-3p, hsa-miR-377-5p, hsa-miR-3183, hsa-miR-1264, hsa-miR-1281, hsa-miR-5047, hsa-miR-17-5p, hsa-miR-6890-3p, hsa-miR-6895-3p,
hsa-miR-4796-3p, hsa-miR-519d-3p, hsa-miR-510-3p, hsa-miR-6134, hsa-miR-4722-3p, hsa-miR-568, hsa-miR-875-3p, hsa-miR-378a-5p, hsa-miR-8080, hsa-miR-4521, hsa-miR-619-5p, hsa-miR-367-3p, hsa-miR-3622b-3p, hsa-miR-4742-3p, hsa-miR-136-5p, hsa-miR-6802-3p, hsa-miR-6843-3p, hsa-miR-6128, hsa-miR-4468, hsa-miR-6787-3p, hsa-miR-1976, hsa-miR-6851-5p, hsa-miR-1237-3p, hsa-miR-638, hsa-miR-7111-3p,
hsa-miR-6856-3p, hsa-miR-5695, hsa-miR-4691-5p, hsa-miR-888-5p, hsa-miR-769-3p, hsa-miR-411-3p, hsa-miR-455-3p, hsa-miR-573, hsa-miR-548n, hsa-miR-383-3p, hsa-miR-106b-5p, hsa-miR-6770-5p, hsa-miR-4731-3p, hsa-miR-9-5p, hsa-miR-548az-5p, hsa-miR-340-5p, hsa-miR-92a-3p, hsa-miR-4252, hsa-miR-1301-3p, hsa-miR-9500, hsa-miR-502-3p, hsa-miR-200a-3p, hsa-miR-6867-5p, hsa-miR-924, hsa-miR-4733-5p,
hsa-miR-515-5p, hsa-miR-582-5p, hsa-miR-4495, hsa-miR-636, hsa-miR-1197, hsa-miR-4723-3p, hsa-miR-29a-5p, hsa-miR-4804-3p, hsa-miR-520g-3p, hsa-miR-3622a-3p, hsa-miR-6513-3p, hsa-miR-190a-3p, hsa-miR-4789-5p, hsa-miR-4670-3p, hsa-miR-25-3p, hsa-miR-766-5p, hsa-miR-6790-3p, hsa-miR-5011-5p, hsa-miR-34c-3p, hsa-miR-375-3p, hsa-miR-101-3p, hsa-miR-6769b-3p, hsa-miR-5585-3p, hsa-miR-23a-5p, hsa-miR-511-3p,
hsa-miR-34a-5p, hsa-miR-3185, hsa-miR-1304-3p, hsa-miR-8485, hsa-miR-5692a, hsa-miR-519e-5p, hsa-miR-6079, hsa-miR-6829-3p, hsa-miR-130b-5p, hsa-miR-3192-3p, hsa-miR-6750-5p, hsa-miR-656-3p, hsa-miR-6729-3p, hsa-miR-1297, hsa-miR-223-5p, hsa-miR-4263, hsa-miR-491-3p, hsa-miR-499b-3p, hsa-miR-23b-5p, hsa-miR-548l, hsa-miR-126-5p, hsa-miR-7-5p, hsa-miR-6742-3p, hsa-miR-499a-3p, hsa-miR-3609,
hsa-miR-580-3p, hsa-miR-34a-3p, hsa-miR-769-5p, hsa-miR-3140-3p, hsa-miR-574-5p, hsa-miR-3074-5p, hsa-miR-26b-5p, hsa-miR-3973, hsa-miR-450b-3p, hsa-miR-431-5p, hsa-miR-4511, hsa-miR-95-5p, hsa-miR-6809-3p, hsa-miR-3133, hsa-miR-4465, hsa-miR-4524a-3p, hsa-miR-19a-3p, hsa-miR-203a-3p, hsa-miR-3664-3p, hsa-miR-627-5p, hsa-miR-4772-3p, hsa-miR-623, hsa-miR-139-3p, hsa-miR-501-3p, hsa-miR-6791-3p,
hsa-miR-5694, hsa-miR-8062, hsa-miR-216b-3p, hsa-miR-211-5p, hsa-miR-660-3p, hsa-miR-765, hsa-miR-181b-5p, hsa-miR-320a-3p, hsa-miR-1253, hsa-miR-200c-3p, hsa-miR-1299, hsa-miR-595, hsa-miR-548ah-5p, hsa-miR-4738-3p, hsa-miR-6733-5p, hsa-miR-520h, hsa-miR-125b-5p, hsa-miR-3689d, hsa-miR-380-3p, hsa-miR-32-5p, hsa-miR-2113, hsa-miR-2117, hsa-miR-186-5p, hsa-miR-548t-5p, hsa-miR-22-3p,
hsa-miR-152-5p, hsa-miR-363-3p, hsa-miR-106a-5p, hsa-miR-200b-3p, hsa-miR-17-3p, hsa-miR-218-5p, hsa-miR-6816-3p, hsa-miR-6727-3p, hsa-miR-4762-3p, hsa-miR-6848-3p, hsa-miR-379-3p, hsa-miR-7847-3p, hsa-miR-335-5p, hsa-miR-210-3p, hsa-miR-181c-5p, hsa-miR-4755-5p, hsa-miR-4753-3p, hsa-miR-4668-3p, hsa-let-7a-5p, hsa-miR-20a-5p, hsa-miR-93-5p, hsa-miR-6070, hsa-miR-6821-3p, hsa-miR-124-3p, hsa-miR-1277-5p,
hsa-miR-6878-3p, hsa-miR-640, hsa-miR-4670-5p, hsa-miR-885-3p, hsa-miR-6792-3p, hsa-miR-342-3p, hsa-miR-195-3p, hsa-miR-204-5p, hsa-miR-181d-5p, hsa-miR-302d-5p, hsa-miR-302f, hsa-miR-16-5p, hsa-miR-6747-3p, hsa-miR-4801, hsa-miR-8055, hsa-miR-1227-3p, hsa-miR-548c-3p, hsa-miR-597-3p, hsa-miR-4537, hsa-miR-1251-3p, hsa-miR-6822-5p, hsa-miR-519d-5p, hsa-miR-4713-3p, hsa-miR-20b-5p, hsa-miR-302b-5p,
hsa-miR-6852-5p, hsa-miR-6880-5p, hsa-miR-181a-5p, hsa-miR-92b-3p, hsa-miR-5010-3p, hsa-miR-3153, hsa-miR-3158-5p, hsa-miR-125a-5p, hsa-miR-4802-3p, hsa-miR-96-3p, hsa-miR-26a-5p, hsa-miR-5584-5p, hsa-miR-4279, hsa-miR-526b-3p, hsa-miR-6739-5p, hsa-miR-1193, hsa-miR-6506-5p, hsa-miR-4485-5p, hsa-miR-5590-3p

microRNA set: HFE-transferrin receptor complex (GO:1990712)
